Organism: Homo sapiens
Source: Harmonizome dataset GO Biological Process Annotations 2023
Set type: biological process
Association: gene-biological process associations from curated gene annotations
Measurement: association by literature curation

Genes (26):
- TLR3 (toll like receptor 3)
- IFNB1 (interferon beta 1)
- IFNA4 (interferon alpha 4)
- IFNK (interferon kappa)
- TICAM2 (TIR domain containing adaptor molecule 2)
- IFNA16 (interferon alpha 16)
- IFNW1 (interferon omega 1)
- IFNA1 (interferon alpha 1)
- RIGI (RNA sensor RIG-I)
- IFNA17 (interferon alpha 17)
- TICAM1 (TIR domain containing adaptor molecule 1)
- IFNA7 (interferon alpha 7)
- IFNA10 (interferon alpha 10)
- IFNA2 (interferon alpha 2)
- PMAIP1 (phorbol-12-myristate-13-acetate-induced protein 1)
- IFNE (interferon epsilon)
- IFNA5 (interferon alpha 5)
- IFNA6 (interferon alpha 6)
- IFNA8 (interferon alpha 8)
- RFTN1 (raftlin, lipid raft linker 1)
- IFNA21 (interferon alpha 21)
- IRAK3 (interleukin 1 receptor associated kinase 3)
- RIOK3 (RIO kinase 3)
- SLC3A2 (solute carrier family 3 member 2)
- IFNA14 (interferon alpha 14)
- PDE12 (phosphodiesterase 12)

Gene list: response to dsRNA
Any process that results in a change in state or activity of a cell or an organism (in terms of movement, secretion, enzyme production, gene expression, etc.) as a result of a double-stranded RNA stimulus. (Gene Ontology, GO_0043331)
Link: http://amigo.geneontology.org/amigo/term/GO_0043331
